# ACVR1 (activin A receptor type 1)

Organism: Homo sapiens
Source: KEA3, PhosphoNetworks.rawKSI library
Content: substrates found on protein microarrays (PhosphoNetworks)

Substrates (145):
- RXRG (retinoid X receptor gamma)
- CIAO1 (cytosolic iron-sulfur assembly component 1)
- FOXN3 (forkhead box N3)
- DNAJB2 (DnaJ heat shock protein family (Hsp40) member B2)
- NOL7 (nucleolar protein 7)
- DDX50 (DExD-box helicase 50)
- CAND1 (cullin associated and neddylation dissociated 1)
- E2F3 (E2F transcription factor 3)
- KLHDC4 (kelch domain containing 4)
- ARHGAP20 (Rho GTPase activating protein 20)
- ORC4 (origin recognition complex subunit 4)
- MDFI (MyoD family inhibitor)
- VAMP4 (vesicle associated membrane protein 4)
- PRIM2 (DNA primase subunit 2)
- SMYD5 (SMYD family member 5)
- MDM2 (MDM2 proto-oncogene)
- ZSCAN21 (zinc finger and SCAN domain containing 21)
- NUP107 (nucleoporin 107)
- ZNF20 (zinc finger protein 20)
- ABI2 (abl interactor 2)
- FGR (FGR proto-oncogene, Src family tyrosine kinase)
- HSFX1 (heat shock transcription factor family, X-linked 1)
- CCDC25 (coiled-coil domain containing 25)
- ZYX (zyxin)
- DRAM1 (DNA damage regulated autophagy modulator 1)
- CSTF2T (cleavage stimulation factor subunit 2 tau variant)
- CSDE1 (cold shock domain containing E1)
- MAP4K5 (mitogen-activated protein kinase kinase kinase kinase 5)
- CSRP3 (cysteine and glycine rich protein 3)
- CAMK2A (calcium/calmodulin dependent protein kinase II alpha)
- NUCLEOLIN (nucleolin multifunctional protein)
- HHAT (hedgehog acyltransferase)
- CSNK1G2 (casein kinase 1 gamma 2)
- SOX30 (SRY-box transcription factor 30)
- ZSCAN20 (zinc finger and SCAN domain containing 20)
- PRKACA (protein kinase cAMP-activated catalytic subunit alpha)
- MIER2 (MIER family member 2)
- PJA2 (praja ring finger ubiquitin ligase 2)
- ZCCHC8 (zinc finger CCHC-type containing 8)
- RBM17 (RNA binding motif protein 17)
- SET (SET nuclear proto-oncogene)
- POP7 (POP7 ribonuclease P/MRP subunit)
- ASPSCR1 (ASPSCR1 tether for SLC2A4, UBX domain containing)
- GADD45A (growth arrest and DNA damage inducible alpha)
- ORC1 (origin recognition complex subunit 1)
- EIF4A3 (eukaryotic translation initiation factor 4A3)
- NRIP2 (nuclear receptor interacting protein 2)
- HIF1AN (hypoxia inducible factor 1 subunit alpha inhibitor)
- MAPK7 (mitogen-activated protein kinase 7)
- HIRIP3 (HIRA interacting protein 3)
- H2BC15 (H2B clustered histone 15)
- RIPK3 (receptor interacting serine/threonine kinase 3)
- SNAI1 (snail family transcriptional repressor 1)
- RPP14 (ribonuclease P/MRP subunit p14)
- CCM2 (CCM2 scaffold protein)
- ZBTB44 (zinc finger and BTB domain containing 44)
- PDS5A (PDS5 cohesin associated factor A)
- CHGB (chromogranin B)
- NCBP2 (nuclear cap binding protein subunit 2)
- MAGEB6 (MAGE family member B6)
- PHKG2 (phosphorylase kinase catalytic subunit gamma 2)
- STK33 (serine/threonine kinase 33)
- MDM4 (MDM4 regulator of p53)
- GPBP1L1 (GC-rich promoter binding protein 1 like 1)
- WWP1 (WW domain containing E3 ubiquitin protein ligase 1)
- MIS18BP1 (MIS18 binding protein 1)
- RNF14 (ring finger protein 14)
- ZNF32 (zinc finger protein 32)
- ASAP3 (ArfGAP with SH3 domain, ankyrin repeat and PH domain 3)
- ETS1 (ETS proto-oncogene 1, transcription factor)
- NDUFA13 (NADH:ubiquinone oxidoreductase subunit A13)
- PRKD2 (protein kinase D2)
- PER3 (period circadian regulator 3)
- ZNF606 (zinc finger protein 606)
- TFDP1 (transcription factor Dp-1)
- AIRIM (AFG2 interacting ribosome maturation factor)
- RBM7 (RNA binding motif protein 7)
- PHB2 (prohibitin 2)
- ERCC6L (ERCC excision repair 6 like DNA helicase)
- DAZAP1 (DAZ associated protein 1)
- PRDM1 (PR/SET domain 1)
- ERF (ETS2 repressor factor)
- SSX4 (SSX family member 4)
- ZBED1 (zinc finger BED-type containing 1)
- GRK5 (G protein-coupled receptor kinase 5)
- PER1 (period circadian regulator 1)
- LIG1 (DNA ligase 1)
- SRSF10 (serine and arginine rich splicing factor 10)
- CTTN (cortactin)
- TBC1D10B (TBC1 domain family member 10B)
- MCM5 (minichromosome maintenance complex component 5)
- RELL2 (RELT like 2)
- RPS6KA2 (ribosomal protein S6 kinase A2)
- HCLS1 (hematopoietic cell-specific Lyn substrate 1)
- PPP1R13L (protein phosphatase 1 regulatory subunit 13 like)
- RAD51 (RAD51 recombinase)
- CHEK2 (checkpoint kinase 2)
- SFMBT1 (Scm like with four mbt domains 1)
- RPA1 (replication protein A1)
- SSBP3 (single stranded DNA binding protein 3)
- OLIG1 (oligodendrocyte transcription factor 1)
- NFATC3 (nuclear factor of activated T cells 3)
- STK16 (serine/threonine kinase 16)
- FEV (FEV transcription factor, ETS family member)
- TRIM24 (tripartite motif containing 24)
- CAMKK1 (calcium/calmodulin dependent protein kinase kinase 1)
- VAMP3 (vesicle associated membrane protein 3)
- SARS1 (seryl-tRNA synthetase 1)
- UPK3A (uroplakin 3A)
- SMAD3 (SMAD family member 3)
- CEP43 (centrosomal protein 43)
- OTUD7B (OTU deubiquitinase 7B)
- MAGEA9 (MAGE family member A9)
- MTA1 (metastasis associated 1)
- OLIG3 (oligodendrocyte transcription factor 3)
- NFATC4 (nuclear factor of activated T cells 4)
- CXXC1 (CXXC finger protein 1)
- HOXC6 (homeobox C6)
- WDR45B (WD repeat domain 45B)
- MAGEA12 (MAGE family member A12)
- CRY1 (cryptochrome circadian regulator 1)
- EP400 (E1A binding protein p400)
- CHEK1 (checkpoint kinase 1)
- MAPK12 (mitogen-activated protein kinase 12)
- MLX (MAX dimerization protein MLX)
- ZDHHC11 (zDHHC palmitoyltransferase 11)
- TREX1 (three prime repair exonuclease 1)
- THOC1 (THO complex subunit 1)
- ZNF414 (zinc finger protein 414)
- PAGE4 (PAGE family member 4)
- PSMA6 (proteasome 20S subunit alpha 6)
- PBX2 (PBX homeobox 2)
- FAM193B (family with sequence similarity 193 member B)
- TAF6 (TATA-box binding protein associated factor 6)
- ZIC4 (Zic family zinc finger 4)
- SHC3 (SHC adaptor protein 3)
- BPNT1 (3'(2'), 5'-bisphosphate nucleotidase 1)
- SOX10 (SRY-box transcription factor 10)
- BFAR (bifunctional apoptosis regulator)
- NOC2L (NOC2 like nucleolar associated transcriptional repressor)
- NUP133 (nucleoporin 133)
- FAM110D (family with sequence similarity 110 member D)
- PTBP1 (polypyrimidine tract binding protein 1)
- MBNL3 (muscleblind like splicing regulator 3)
- GTF3C2 (general transcription factor IIIC subunit 2)
